Organism: Mus musculus
Source: miEAA, GO Annotations indirect mature

microRNAs (78):
- mmu-let-7a-5p
- mmu-let-7b-5p
- mmu-let-7c-5p
- mmu-let-7d-5p
- mmu-let-7e-5p
- mmu-let-7f-5p
- mmu-let-7g-5p
- mmu-let-7i-5p
- mmu-miR-101a-3p
- mmu-miR-101b-3p
- mmu-miR-10a-5p
- mmu-miR-10b-5p
- mmu-miR-1195
- mmu-miR-1199-5p
- mmu-miR-124-3p
- mmu-miR-129-5p
- mmu-miR-130a-3p
- mmu-miR-139-5p
- mmu-miR-155-5p
- mmu-miR-17-5p
- mmu-miR-1896
- mmu-miR-1949
- mmu-miR-1955-5p
- mmu-miR-1961
- mmu-miR-19a-3p
- mmu-miR-202-3p
- mmu-miR-291a-5p
- mmu-miR-291b-5p
- mmu-miR-298-5p
- mmu-miR-301b-3p
- mmu-miR-3089-5p
- mmu-miR-3102-3p
- mmu-miR-3112-5p
- mmu-miR-324-3p
- mmu-miR-329-3p
- mmu-miR-335-3p
- mmu-miR-339-3p
- mmu-miR-339-5p
- mmu-miR-340-5p
- mmu-miR-344d-3p
- mmu-miR-344e-3p
- mmu-miR-362-3p
- mmu-miR-362-5p
- mmu-miR-363-5p
- mmu-miR-376b-3p
- mmu-miR-377-3p
- mmu-miR-382-5p
- mmu-miR-410-3p
- mmu-miR-431-5p
- mmu-miR-466d-5p
- mmu-miR-466i-3p
- mmu-miR-466i-5p
- mmu-miR-466k
- mmu-miR-466l-5p
- mmu-miR-466n-5p
- mmu-miR-471-3p
- mmu-miR-488-3p
- mmu-miR-491-5p
- mmu-miR-5101
- mmu-miR-5135
- mmu-miR-541-5p
- mmu-miR-546
- mmu-miR-590-3p
- mmu-miR-592-5p
- mmu-miR-665-3p
- mmu-miR-669e-5p
- mmu-miR-669n
- mmu-miR-684
- mmu-miR-694
- mmu-miR-706
- mmu-miR-709
- mmu-miR-742-3p
- mmu-miR-758-3p
- mmu-miR-7b-5p
- mmu-miR-804
- mmu-miR-875-5p
- mmu-miR-876-5p
- mmu-miR-98-5p

microRNA set: poly(U) RNA binding (GO:0008266)
